GO term: vacuole
Species: Arabidopsis thaliana
Database: Gene Ontology annotations
Description: A closed structure, found only in eukaryotic cells, that is completely surrounded by unit membrane and contains liquid material. Cells contain one or several vacuoles, that may have different functions from each other. Vacuoles have a diverse array of functions. They can act as a storage organelle for nutrients or waste products, as a degradative compartment, as a cost-effective way of increasing cell size, and as a homeostatic regulator controlling both turgor pressure and pH of the cytosol.
Identifier: GO:0005773
Parent terms: is a intracellular membrane-bounded organelle; part of cytoplasm
Child terms with annotated genes: storage vacuole (28); lytic vacuole (32); plant-type vacuole (834); vacuolar membrane (314); vacuolar lumen (3); autophagosome (46)
Aspect: cellular component
Further genes annotated only to more specific terms: 796
Evidence codes: EXP inferred from experiment; HDA high-throughput direct assay; IBA biological aspect of ancestor; IDA direct assay; IEA electronic annotation; ISS sequence or structural similarity; NAS non-traceable author statement; TAS traceable author statement

Genes annotated directly (292):
- AAC1: located in, HDA PMID:15215502
- AARE (acylaminoacyl-peptidase-like protein): located in, HDA PMID:15215502
- ABCB27: located in, HDA PMID:15215502; IDA PMID:17171374; HDA PMID:22923678
- ABCC1: located in, HDA PMID:14760709; HDA PMID:15215502; HDA PMID:22923678
- ABCC14: located in, HDA PMID:15215502; HDA PMID:22923678
- ABCC2: located in, HDA PMID:15215502; HDA PMID:22923678
- ABCC3: located in, HDA PMID:22923678
- ABCC4: located in, HDA PMID:14760709; HDA PMID:15215502; HDA PMID:22923678
- ABCC5: located in, HDA PMID:22923678
- ACA11 (autoinhibited Ca2+-ATPase 11): located in, HDA PMID:14760709; HDA PMID:15215502; HDA PMID:22923678
- ACA4: located in, TAS PMID:12805592; HDA PMID:22923678
- ACL: located in, HDA PMID:28887381
- ACYB-2: located in, HDA PMID:15215502
- ALDH11A3: located in, HDA PMID:28887381
- ALPHA-SNAP2 (alpha-soluble NSF attachment protein 2): located in, HDA PMID:15215502
- ALPHA-VPE: located in, EXP PMID:7579169; IEA
- APA1: located in, HDA PMID:15215502; IEA
- APX3: located in, HDA PMID:14760709
- AT1G02305: is active in, IBA | located in, EXP PMID:15539469; IEA
- AT1G03890: located in, IDA PMID:40891502
- AT1G04040: located in, HDA PMID:15215502
- AT1G07930: located in, HDA PMID:14760709
- AT1G09640: located in, HDA PMID:22923678
- AT1G10180: located in, IDA PMID:37580356
- AT1G16290: located in, HDA PMID:14760709
- AT1G25480: located in, IDA PMID:28874508
- AT1G27400: located in, HDA PMID:15215502
- AT1G29020: located in, HDA PMID:22923678
- AT1G30740: located in, IDA PMID:23738689
- AT1G33120: located in, HDA PMID:15215502
- AT1G49310: located in, IDA PMID:40219186
- AT1G53210: located in, HDA PMID:14760709; HDA PMID:22923678
- AT1G54010: located in, HDA PMID:15215502
- AT1G54020 (GDSL-like Lipase/Acylhydrolase superfamily protein): located in, HDA PMID:15215502
- AT1G62290: located in, HDA PMID:15215502; IEA
- AT1G63010 (Major Facilitator Superfamily with SPX (SYG1/Pho81/XPR1) domain-containing protein): located in, HDA PMID:22923678; IEA
- AT1G63770: located in, HDA PMID:15215502
- AT1G64330 (myosin heavy chain-like protein): located in, HDA PMID:22923678
- AT1G65820: located in, HDA PMID:15215502
- AT1G65920: located in, HDA PMID:14760709
- AT1G67430: located in, HDA PMID:15215502
- AT2G01250: located in, HDA PMID:15215502
- AT2G07698: located in, HDA PMID:15215502
- AT2G16510: located in, HDA PMID:15215502
- AT2G18340: located in, HDA PMID:25005920
- AT2G20450: located in, HDA PMID:15215502
- AT2G21080: located in, HDA PMID:14760709
- AT2G21160: located in, HDA PMID:15215502
- AT2G21530: located in, HDA PMID:28887381
- AT2G21580: located in, HDA PMID:28887381
- AT2G21960: located in, HDA PMID:28887381
- AT2G22230: located in, HDA PMID:28887381
- AT2G22360: located in, HDA PMID:28887381
- AT2G23120: located in, HDA PMID:28887381
- AT2G23200: located in, HDA PMID:28887381
- AT2G23940: located in, HDA PMID:28887381
- AT2G24020: located in, HDA PMID:28887381
- AT2G24060: located in, HDA PMID:28887381
- AT2G24280: located in, HDA PMID:28887381
- AT2G24420: located in, HDA PMID:28887381
- AT2G25070: located in, HDA PMID:28887381
- AT2G25210: located in, HDA PMID:28887381
- AT2G25310: located in, HDA PMID:28887381
- AT2G25430: located in, HDA PMID:28887381
- AT2G25450: located in, HDA PMID:28887381
- AT2G25520 (Drug/metabolite transporter superfamily protein): located in, HDA PMID:28887381
- AT2G25610: located in, HDA PMID:15215502
- AT2G25625: is active in, IBA | located in, IDA PMID:25538186; IEA
- AT2G25670: located in, HDA PMID:28887381
- AT2G25830: located in, HDA PMID:28887381
- AT2G25970: located in, HDA PMID:28887381
- AT2G28490: located in, IDA PMID:40891502
- AT2G33360: located in, HDA PMID:14760709
- AT2G44120 (Ribosomal protein L30/L7 family protein): located in, HDA PMID:15215502
- AT3G09440: located in, HDA PMID:14760709
- AT3G09630: located in, HDA PMID:15215502
- AT3G11130: located in, HDA PMID:14760709
- AT3G16580: located in, HDA PMID:14760709
- AT3G17520: located in, HDA PMID:25005920
- AT3G21690 (MATE efflux family protein): located in, IDA PMID:23903016
- AT3G26590: located in, IDA PMID:23903016
- AT3G26720 (Glycosyl hydrolase family 38 protein): located in, HDA PMID:15215502
- AT3G27240: located in, HDA PMID:15215502
- AT3G28710: located in, HDA PMID:15215502; HDA PMID:22923678
- AT3G28715: located in, HDA PMID:15215502; IDA PMID:32630497
- AT3G42050: located in, HDA PMID:14760709; HDA PMID:15215502; HDA PMID:22923678
- AT3G56310: located in, HDA PMID:15215502; IEA
- AT3G56430: located in, HDA PMID:14760709
- AT3G58700: located in, HDA PMID:15215502
- AT3G58730: located in, HDA PMID:15215502
- AT3G61540: located in, HDA PMID:15215502
- AT3G62570: located in, HDA PMID:14760709
- AT4G01610: is active in, IBA | located in, EXP PMID:15539469; IEA
- AT4G02620: located in, HDA PMID:15215502; HDA PMID:22923678
- AT4G10050: located in, HDA PMID:14760709
- AT4G11400: located in, HDA PMID:14760709
- AT4G12650: located in, HDA PMID:14760709
- AT4G16190: is active in, IBA | located in, IDA PMID:23738689
- AT4G16500: located in, IDA PMID:23738689
- AT4G18810: located in, HDA PMID:14760709
- AT4G20830: located in, HDA PMID:15215502
- AT4G23510: located in, HDA PMID:22923678
- AT4G26710: located in, HDA PMID:15215502
- AT4G27090: located in, HDA PMID:15215502
- AT4G27870 (Vacuolar iron transporter (VIT) family protein): located in, IDA PMID:40115953
- AT4G31140: located in, HDA PMID:15215502
- AT4G31985: located in, HDA PMID:28887381
- AT4G32530: located in, HDA PMID:15215502
- AT4G36130: located in, HDA PMID:15215502
- AT4G38350: located in, HDA PMID:14760709; HDA PMID:22923678
- AT4G38890 (FMN-linked oxidoreductases superfamily protein): located in, HDA PMID:14760709
- AT5G02870: located in, HDA PMID:15215502
- AT5G10560 (Glycosyl hydrolase family protein): located in, IDA PMID:23738689
- AT5G11700: located in, HDA PMID:22923678
- AT5G11720: located in, HDA PMID:15215502
- AT5G13980: located in, HDA PMID:15215502
- AT5G14020: located in, HDA PMID:14760709
- AT5G19510: located in, HDA PMID:22923678
- AT5G19740: located in, HDA PMID:15215502
- AT5G20500 (Glutaredoxin family protein): located in, IDA PMID:23738689
- AT5G21070: located in, IDA PMID:41157893
- AT5G22460: located in, HDA PMID:14760709
- AT5G23820: located in, EXP PMID:23903439; IEA
- AT5G24650: located in, HDA PMID:14760709
- AT5G25860: located in, HDA PMID:14760709
- AT5G27850: located in, HDA PMID:15215502
- AT5G40810: located in, HDA PMID:15215502
- AT5G45775: located in, HDA PMID:15215502
- AT5G51570: located in, HDA PMID:22923678
- AT5G55290: located in, HDA PMID:15215502
- AT5G60160: located in, HDA PMID:15215502
- AT5G62890: located in, HDA PMID:15215502
- AT5G66150: located in, ISS; IEA
- ATBETAFRUCT4: located in, EXP PMID:12773619; IEA; ISS PMID:9332372
- ATCOAE (dephospho-CoA kinase family): located in, HDA PMID:14760709
- ATL5: located in, HDA PMID:15215502
- ATSTE24: located in, HDA PMID:15215502
- ATX1: located in, IDA PMID:40162956
- AVA-P1: located in, HDA PMID:15215502
- AVA-P2: located in, HDA PMID:15215502
- AVA-P4: located in, HDA PMID:15215502
- AVP1: is active in, IBA | located in, HDA PMID:14760709; HDA PMID:15215502; HDA PMID:22923678
- BETA-VPE: located in, EXP PMID:7579169; IEA
- BGAL9: located in, HDA PMID:15215502
- BOR1: located in, IDA PMID:20194745
- CAS1: located in, HDA PMID:15215502
- CAX1 (cation exchanger 1): located in, IDA PMID:10559438
- CAX2: located in, IDA PMID:8710949
- CAX3: located in, IDA PMID:16055687
- CAX9: located in, IDA PMID:18775974
- CBL2 (calcineurin B-like protein 2): located in, HDA PMID:14760709
- CEP1: is active in, IBA | located in, EXP PMID:25035401; IEA
- CKX1: located in, IDA PMID:14555694; IEA
- CKX3: located in, IDA PMID:14555694; IEA
- CNX1: located in, HDA PMID:14760709
- CP5: located in, HDA PMID:14760709
- CRK29: located in, HDA PMID:14760709
- CRR4: located in, HDA PMID:14760709
- CYP71B6: located in, HDA PMID:28887381
- DELTA-VPE: located in, ISS; IEA
- DET3: located in, HDA PMID:14760709; HDA PMID:15215502; HDA PMID:22923678
- DTX35: located in, IDA PMID:17151019
- DWF1: located in, HDA PMID:15215502
- EMB2296: located in, HDA PMID:15215502
- ENGase85A: located in, HDA PMID:22923678
- ENODL14: located in, HDA PMID:28887381
- FQR1: located in, HDA PMID:14760709
- GALS2: located in, HDA PMID:15469496
- GAMMA-VPE: located in, EXP PMID:8589932; IEA
- GDPD5: located in, NAS PMID:14750903; IEA
- GEM: located in, HDA PMID:28887381
- GGH1: is active in, IBA | located in, IDA PMID:15961386; IEA
- GGH2 (gamma-glutamyl hydrolase 2): is active in, IBA | located in, IDA PMID:15961386; IEA
- GGT4: located in, IDA PMID:17316176
- GLDP2: located in, HDA PMID:28887381
- GPX1: located in, HDA PMID:28887381
- GRP5: located in, EXP PMID:19434422; IEA
- GRP7: located in, HDA PMID:28887381
- GRV2: located in, HDA PMID:14760709
- HCHIB: located in, HDA PMID:15215502; IEA
- HEXO1: located in, HDA PMID:15215502; IDA PMID:17644627; IEA
- HOG1: located in, HDA PMID:15215502
- IRT1: located in, EXP PMID:21628566; IEA
- JAR1: located in, HDA PMID:14760709
- KCO6: located in, IDA PMID:31201323
- KUP7: located in, HDA PMID:22923678
- LAP1: located in, HDA PMID:15215502; HDA PMID:28887381
- LAP2: located in, HDA PMID:15215502
- LCB2: located in, HDA PMID:14760709
- M10: located in, HDA PMID:25005920
- M17: located in, HDA PMID:25005920
- MAPKKK6: located in, HDA PMID:14760709
- MAPR2: located in, HDA PMID:28887381
- MES3: located in, HDA PMID:28887381
- MES4: located in, HDA PMID:28887381
- MGP1: located in, HDA PMID:28887381
- MTPA2: is active in, IBA | located in, HDA PMID:15215502
- MVP1 (GDSL-like Lipase/Acylhydrolase superfamily protein): located in, IDA PMID:20626647; IDA PMID:23155454; IEA
- NBR1: located in, IDA PMID:21606687; IEA
- NHX1: located in, IDA PMID:9990049
- NRAMP3: located in, HDA PMID:15215502
- NRAMP4: located in, HDA PMID:15215502
- OVA4: located in, HDA PMID:28887381
- PAB4: located in, HDA PMID:28887381
- PAC1: located in, HDA PMID:15215502
- PAD1: located in, HDA PMID:15215502
- PAD2: located in, HDA PMID:15215502
- PAG1: located in, HDA PMID:15215502
- PAP26: located in, HDA PMID:15215502; IDA PMID:20348213; IEA
- PATL1: located in, HDA PMID:14760709
- PBA1: located in, HDA PMID:15215502
- PBD1: located in, HDA PMID:15215502
- PBD2: located in, HDA PMID:15215502
- PGY2: located in, HDA PMID:15215502
- PHT1;4: located in, HDA PMID:14760709
- PIP3 (plasma membrane intrinsic protein 3): located in, HDA PMID:15215502
- PLA2-ALPHA: located in, TAS PMID:16140037
- PLAT2: located in, HDA PMID:28887381
- PLDALPHA1: located in, EXP PMID:10198096; IEA
- PLDALPHA2: located in, EXP PMID:10198096; IEA
- PLDP2: located in, HDA PMID:14760709
- PTR2: located in, HDA PMID:15215502; HDA PMID:22923678
- PYL4: located in, EXP PMID:27495812; IEA
- PYR1: located in, EXP PMID:27495812; IEA
- RAB7A (RAB GTPase homolog 7A): located in, HDA PMID:28887381
- RABA1b: located in, HDA PMID:14760709
- RABA1c: located in, HDA PMID:14760709
- RABH1d (RAB GTPase homolog H1D): located in, HDA PMID:28887381
- RD19: is active in, IBA | located in, IDA PMID:18708476
- RD2: located in, HDA PMID:28887381
- RD21A: is active in, IBA | located in, EXP PMID:11577182; EXP PMID:11743107; HDA PMID:15215502; EXP PMID:23398119; 1 more
- RD21B (Granulin repeat cysteine protease family protein): is active in, IBA | located in, HDA PMID:15215502
- RK3: located in, HDA PMID:14760709
- RNS2: located in, IDA PMID:21199950
- RP1: located in, HDA PMID:15215502
- RPL16A (ribosomal protein large subunit 16A): located in, HDA PMID:15215502
- RPL16B: located in, HDA PMID:15215502
- RPL18: located in, HDA PMID:15215502
- RSZ22a: located in, HDA PMID:28887381
- SAC52: located in, HDA PMID:15215502
- SAG12: is active in, IBA | located in, EXP PMID:15743448; IEA
- SAG24 (senescence associated gene 24): located in, HDA PMID:15215502
- SAHH2: located in, HDA PMID:15215502
- scpl26: located in, HDA PMID:15215502
- SCPL49: is active in, IBA | located in, HDA PMID:15215502; IDA PMID:20138839
- SDF2 (stromal cell-derived factor 2-like protein precursor): located in, HDA PMID:28887381
- SGR2: located in, HDA PMID:14760709
- SGR4 (Vesicle transport v-SNARE family protein): located in, HDA PMID:22923678
- SNG1: located in, HDA PMID:28887381; IEA
- SNRK2.9: located in, HDA PMID:28887381
- SNRNP-G: located in, HDA PMID:28887381
- SUC1: is active in, IBA | located in, HDA PMID:15215502
- SUS4 (sucrose synthase 4): located in, HDA PMID:14760709
- SUT4: is active in, IBA | located in, IDA PMID:10948254
- SYP51: located in, HDA PMID:22923678
- TBL39: located in, HDA PMID:14760709
- TDT: located in, IDA PMID:12947042
- TET8 (tetraspanin8): located in, HDA PMID:28887381
- TFL1: located in, IDA PMID:18003908
- TIC55-II: located in, HDA PMID:28887381
- TIP2: located in, HDA PMID:22923678
- TPC1: located in, HDA PMID:14760709
- TPP2: located in, HDA PMID:15215502
- TUA6: located in, HDA PMID:14760709
- TUB1: located in, HDA PMID:14760709
- TUB7: located in, HDA PMID:14760709
- TUF: located in, HDA PMID:14760709; HDA PMID:15215502; HDA PMID:22923678
- UXS4: located in, HDA PMID:14760709
- VAB1: located in, HDA PMID:15215502
- VAB2: located in, HDA PMID:15215502; HDA PMID:22923678
- VAB3: located in, HDA PMID:15215502
- VAG2: located in, HDA PMID:15215502; HDA PMID:22923678
- VAM3: located in, HDA PMID:14760709
- VAMP713: located in, HDA PMID:14760709
- VAMP714: located in, HDA PMID:14760709
- VATG3: located in, HDA PMID:15215502
- VDAC1: located in, HDA PMID:15215502
- VDAC3 (voltage dependent anion channel 3): located in, HDA PMID:15215502
- VHA-A: located in, HDA PMID:14760709; HDA PMID:15215502; HDA PMID:22923678
- VHA-A1: located in, HDA PMID:15215502
- VHA-A2: located in, HDA PMID:15215502; HDA PMID:22923678
- VHA-A3: located in, HDA PMID:15215502; HDA PMID:22923678
- VHA-C3: located in, HDA PMID:15215502
- VHA-E2: located in, HDA PMID:15215502
- VHA-E3: located in, HDA PMID:15215502
- VHP2;2 (Inorganic H pyrophosphatase family protein): is active in, IBA | located in, HDA PMID:15215502
- VIK: located in, EXP PMID:21838775; IEA
- VMA10: located in, HDA PMID:15215502; HDA PMID:22923678
- VP2: is active in, IBA | located in, HDA PMID:15215502
- XCP2: is active in, IBA | located in, ISS; IEA
- YCF37: located in, HDA PMID:28887381
- ZAT: located in, HDA PMID:15215502

Genes annotated directly: is active in, IBA (34):
- AT1G02300 (Cysteine proteinases superfamily protein)
- AT1G03720 (Cysteine proteinases superfamily protein)
- AT1G06260 (Cysteine proteinases superfamily protein)
- AT1G29080 (Papain family cysteine protease)
- AT1G29110 (Cysteine proteinases superfamily protein)
- AT2G21430 (Papain family cysteine protease)
- AT2G27420 (Cysteine proteinases superfamily protein)
- AT2G34080 (Cysteine proteinases superfamily protein)
- AT3G19390 (Granulin repeat cysteine protease family protein)
- AT3G19400 (Cysteine proteinases superfamily protein)
- AT3G28680 (Serine carboxypeptidase S28 family protein)
- AT3G43960 (Cysteine proteinases superfamily protein)
- AT3G49340 (Cysteine proteinases superfamily protein)
- AT3G54940 (Papain family cysteine protease)
- AT4G11310 (Papain family cysteine protease)
- AT4G11320 (Papain family cysteine protease)
- AT4G23520 (Cysteine proteinases superfamily protein)
- AT5G05050 (Cysteine proteinases superfamily protein)
- AT5G17080 (Cysteine proteinases superfamily protein)
- AT5G22860 (Serine carboxypeptidase S28 family protein)
- ATVPS33 (Sec1/munc18-like (SM) proteins superfamily)
- CEP2 (Cysteine proteinases superfamily protein)
- CEP3 (Cysteine proteinases superfamily protein)
- CP1
- CYL1 (alpha-N-acetylglucosaminidase family / NAGLU family)
- EDA2 (Serine carboxypeptidase S28 family protein)
- scpl47 (serine carboxypeptidase-like 47)
- scpl48 (serine carboxypeptidase-like 48)
- SUC2 (sucrose-proton symporter 2)
- SUC5 (Major facilitator superfamily protein)
- SUC6 (sucrose-proton symporter 6)
- SUC7 (sucrose-proton symporter 7)
- SUC8 (sucrose-proton symporter 8)
- SUC9 (sucrose-proton symporter 9)

Genes annotated directly: located in, IEA (39):
- AT4G22990 (Major Facilitator Superfamily with SPX (SYG1/Pho81/XPR1) domain-containing protein)
- PRXCA (peroxidase CA)
- LAP3 (Calcium-dependent phosphotriesterase superfamily protein)
- SS3
- C/VIF1 (cell wall / vacuolar inhibitor of fructosidase 1)
- AT5G06730 (Peroxidase superfamily protein)
- AT3G57020 (Calcium-dependent phosphotriesterase superfamily protein)
- AT4G11810 (Major Facilitator Superfamily with SPX (SYG1/Pho81/XPR1) domain-containing protein)
- SSL3 (strictosidine synthase-like 3)
- AT4G08780 (Peroxidase superfamily protein)
- XBCP3 (xylem bark cysteine peptidase 3)
- C/VIF2 (cell wall / vacuolar inhibitor of fructosidase 2)
- AT3G03000 (EF hand calcium-binding protein family)
- AT1G71695 (Peroxidase superfamily protein)
- SSL1 (strictosidine synthase-like 1)
- AT2G42700 (vesicle docking protein)
- TPS1 (trehalose-6-phosphate synthase)
- AT2G38390 (Peroxidase superfamily protein)
- PR4 (pathogenesis-related 4)
- AT3G57010 (Calcium-dependent phosphotriesterase superfamily protein)
- AT3G57030 (Calcium-dependent phosphotriesterase superfamily protein)
- SS2
- PRXCB (peroxidase CB)
- AT3G51450 (Calcium-dependent phosphotriesterase superfamily protein)
- AT5G22020 (Calcium-dependent phosphotriesterase superfamily protein)
- AT3G32980 (Peroxidase superfamily protein)
- SSL4 (strictosidine synthase-like 4)
- AT2G38380 (Peroxidase superfamily protein)
- AT1G74010 (Calcium-dependent phosphotriesterase superfamily protein)
- AT2G22420 (Peroxidase superfamily protein)
- PDIL1-1 (PDI-like 1-1)
- PDIL1-4 (PDI-like 1-4)
- YLS2 (Calcium-dependent phosphotriesterase superfamily protein)
- TGG1 (thioglucoside glucohydrolase 1)
- Prx37 (Peroxidase superfamily protein)
- AT5G24350 (neuroblastoma-amplified sequence protein)
- AT3G51440 (Calcium-dependent phosphotriesterase superfamily protein)
- GulLO3 (D-arabinono-1,4-lactone oxidase family protein)
- SSL2 (strictosidine synthase-like 2)

Genes annotated directly: is active in, IBA | located in, IEA (4):
XCP1, ALP, AT3G45310, GGH3

Shown not to apply (1):
- WAV2 (alpha/beta-Hydrolases superfamily protein): located in, IDA PMID:15659627
